Organism: Mus musculus
Source: Enrichr library Allen Brain Atlas
Set type: genes expressed above or below the brain average in a brain structure
Resource: http://www.brain-map.org/

Up-regulated or higher (301):
Abca8b Abcc6 Abcg2 Abhd14b Abtb1 Acvr2a Acy1 Adcy4 Adcy5 Adcy6 Agtr1a Ahsg Aldh18a1 Alkbh2 Amigo3 Angel2 Ap2m1 Apln Armc10 Armc7 Atg10 Rad54l Aup1 Axl B3gat2
Bcl9l Btg3 C11ORF65 C17ORF50 C19ORF25 C1ORF177 C3ORF14 Camk2d Capn9 Carm1 Cav1 Ccdc137 Ccdc42 Cdc42ep5 Cdh16 Cdh4 Cdhr1 Cdrt4 Cenpn Cer1 Cetn3 Chchd6 Chic2 Cldn10 Clec11a
Cmbl Cmpk1 Cmtm4 Cnot1 Col23a1 Col5a2 COMMD3-BMI1 Cops8 Cpne2 Crb1 Crim1 Crisp2 Crispld1 Crtc2 CYP3A7 Dach1 Dhrs11 Dlg5 Dmbt1 Crp Dmwd Dnajb11 E2f2 E2f4 Ecel1 Efna1
Eif2b2 Eif3b Eml6 Entr1 Epha6 Erlec1 Erlin1 Ern2 Esr1 Erf Fam162a Fam181b Fance Fbxo16 Fem1a Filip1 Fjx1 Fndc7 Foxb1 Foxj3 Foxl1 Foxo1 Fyco1 Fzd3 Gcc2
Glce Gmds Gmip Gng7 Gpr85 Gprc6a Gps2 Grhl1 Grxcr2 Gspt2 Gtf2h1 Hand1 Haus8 Ppox Hinfp HIST1H2BI Hlcs Hnf1b Hps1 Hsd17b10 Hsd3b1 Il17b Il25 Il2rg Ilkap
Ints4 Itgb8 Kcnc4 Kcne2 Kcnv2 Kctd4 Kctd6 KIAA1598 Klk12 Kng1 Kremen2 Lancl2 Lhx2 Lime1 Lman2l Lmo7 Lrrc42 Lypd1 Mapkapk2 Marcksl1 Mcoln2 Mdp1 Meig1 Meltf Met
Mip Moxd1 Mphosph6 Mrgprx2 Mrps31 Mtfp1 Myo5b N4bp2l1 Nanp Ndufv3 Nfu1 Nhsl1 Nkain2 Nle1 Nlrp5 Nmt2 Nol11 Nr2f1 Nt5dc2 Nucb2 Nup43 Otof Otol1 Otulinl Oxtr
P2ry12 Pak3 Paqr3 Parp14 Pax9 Pbld1 Pde6a Pde9a Pdk1 Phf23 Pip5k1b Pkia Pkig Plac1 Plcz1 Plekhf2 Plxnc1 Plxnd1 Pnck Poc1a Poglut2 Polr2k Pou2af1 Ppm1g Ppm1j
Ppp1r7 Ppp2ca Prkcz Proc Prr15l Prss21 Ptger4 Ptpn1 Ptx3 Pxn Rab27a Ralgps2 Rapgef4 Rcc1l Rfx3 Rhbdf2 Rnf121 Rnf130 Rnpepl1 Rprm Rreb1 Rspo3 Rxrg Saa1 Sbsn
Sdcbp2 Sele Selenok Serp2 Sf3a1 Shmt1 Six1 Slc15a1 Slc16a14 Slc25a22 Slc25a35 Slc25a43 Slc26a2 Slc2a10 Slc2a3 Slc43a1 Slc44a3 Slc44a4 Slc52a2 Slco2b1 Slco4a1 Smoc1 Smpd4 Smpdl3b Sorbs2
Spaca1 Spem1 Ssr3 Sstr1 St14 Stn1 Tbpl1 Tceal9 Tcf23 Tek Thap1 Thbs3 Tm4sf4 Tmem120b Tmem218 Tmlhe Tnfaip3 Tox3 Tpd52l1 Trh Trhr Trim24 Trim25 Trim28 Trmt2a
Trmt5 Trpc7 Tsga10ip Twsg1 Ube2a Ucp2 Unc5d Usp16 Usp24 Vil1 Wdr13 Wipf1 Wnt1 Wwp2 Xkr8 Xpo7 Xrcc6 Yap1 Yipf5 Ypel1 Zbtb35 Zdhhc6 ZNF226 Zswim3 Zxdc

Down-regulated or lower (300):
Abca7, Acss2, Actr1a, Adamtsl3, Adipor2, Agbl2, Aldh2, Alms1, Ankrd24, Ankrd34b, Ano10, Antkmt, Anxa5, Arfgef2, Arhgef10l, Arhgef15, Arrdc3, Aspa, Atp1a2, Atp1b3, Bpgm, C16ORF13, C1galt1c1, C1ql4, C2ORF44,
C9ORF69, C9orf72, Ca2, Cacna2d2, Cadps, Carmil1, Ccdc120, Ccl17, Ccm2, Cdr2l, Cebpg, Chchd10, Chchd3, Cib3, Ckap5, Cldn11, Cldn22, Clic4, Clvs1, Cmtm5, Ccr4, Cntn2, Col11a2, Col27a1, Copa,
Coro6, Cox5a, Cox7b, Cpeb2, Cpm, Cpne3, Cryab, Csf1, Csrp1, CTSV, Cxxc4, Cyp27a1, CYP2F1, Dcaf8, Ddit3, Ddr1, Dmac2l, Dmap1, Dnajc11, Dock11, Drd5, Dscc1, Edil3, Eif4a2, Emb,
Eno2, Enpp2, Eogt, Ephb1, Ergic2, Esam, Exog, Eya4, Fa2h, Fads6, Faf2, Fam170a, Fam53c, Fbxl17, Fbxo3, Fbxo33, Fgf18, Fgfr2, Flt3, Fnbp1, Foxj1, Frmd4b, Fsd1, G6pdx, Gab1,
Gatm, Gfra3, Gnb3, Golim4, Gpc2, Gpr37l1, Gpx2, Gpx4, Gramd2b, Gsn, Gtpbp8, Gsr, H1f6, Hadhb, Hcn2, Hivep1, Hjurp, Hjv, Hmmr, Hpf1, Hsp90b1, Hspa8, Iah1, Idh2, Idh3b,
Il6st, Immt, Inpp5a, Iqsec1, Iscu, Itfg2, Itgb1, Itgb1bp1, Itpk1, Jrkl, Kcna2, Kcnip4, Kcnj10, KIAA0930, Kif13a, Kif5a, Kiss1r, Klc4, Klhdc8a, Klhl9, Klk6, Larp4, Letm2, Lgi3, Llgl1,
LOC101929469, Lpar1, Lpar6, Lpin1, Lrrc8c, Ltc4s, Lypla1, Map2k6, Map4k2, Mcam, Mcm8, Mlph, Mobp, Mocs2, Mog, Mrps11, Msl1, Mag, Mvd, Myo10, Ndrg1, Drg1, Ndufb5, Nfasc, Nfatc2, Nfatc3,
Nipal4, Nmral1, Nod1, Npc1, Nr0b2, Nudcd1, Nudt18, Nus1, Oat, Ociad1, Opalin, Or52b4, Osbpl9, Padi2, Paqr8, Pax4, Pcdhb11, Pcdhb15, Pcgf2, Pdcl3, Pde3a, Phactr4, Phgdh, Phlpp1, Plbd2,
Plcb4, Plcl1, Plekhg3, Plekhh1, Plp1, Plxnb3, Pmel, Pnn, Pnpla6, Pola1, Ppard, Ppp1r14a, Ppp1r3f, Ppp2r3a, Pptc7, Prdx1, Mbp, Prom1, Psat1, Psmb9, Ptchd1, Ptger1, Pmp22, Pym1, Qdpr,
Rad50, Rasa4, Rbms1, Rdh14, Rgs5, Rinl, Rnf13, Rprd1b, Rrp1b, Rufy2, Sc5d, Scn1a, Scrt1, Selenop, Sema7a, Septin4, Septin7, Sgk1, Sik3, Sirt2, Slc12a2, Slc15a4, Slc16a1, Slc25a39, Slc28a3,
Slc35a5, Slc38a2, Slc45a1, Slc7a10, Snx19, Sod1, Sod3, Sorbs3, Sox13, Spast, Spesp1, St8sia1, Stard5, Stxbp3, Suclg1, Tcirg1, Timm10, Timm23, Tmem126b, Tmem41b, Tmtc4, Tom1l2, Tpo, Tpst2, Trim59,
Trim66, Trmu, Tsc22d3, Tspan17, Tspan2, Ttbk2, Ttyh2, Tubb4a, Ugt8a, Unc5b, Unc5cl, Uqcr10, Urod, Vegfb, Vezf1, Vwf, Zcchc17, Zdhhc9, Zfp1, Zfp30, Zfp689, Zmynd19, ZNF251, ZNF91

Gene list: Cortical amygdalar area
